DKFZ‐251
Homo sapiens, Probes & Drugs

Targets (7):
- KLK14 (kallikrein related peptidase 14): biochemical pActivity 4.99
- KLK5 (kallikrein related peptidase 5): biochemical pActivity 5.96
- KLK6 (kallikrein related peptidase 6): inhibitor; biochemical pActivity 6.89
- KLK7 (kallikrein related peptidase 7): biochemical pActivity 4.14
- PRSS1 (serine protease 1): biochemical pActivity 4.68
- PRSS2 (serine protease 2): biochemical pActivity 4.68
- PRSS3 (serine protease 3): biochemical pActivity 4.68
